Organism: Homo sapiens
Source: Probes & Drugs

Targets (8):
- LRRK2 (leucine rich repeat kinase 2): biochemical pActivity 4.5
- CLK4 (CDC like kinase 4): biochemical pActivity 5.2
- CSNK1A1 (casein kinase 1 alpha 1): biochemical pActivity 4.2
- PIM1 (Pim-1 proto-oncogene, serine/threonine kinase): biochemical pActivity 4.3
- ROCK1 (Rho associated coiled-coil containing protein kinase 1): biochemical pActivity 4.7
- CDK5 (cyclin dependent kinase 5): biochemical pActivity 4.2
- DYRK1B (dual specificity tyrosine phosphorylation regulated kinase 1B): biochemical pActivity 4.5
- DYRK1A (dual specificity tyrosine phosphorylation regulated kinase 1A): biochemical pActivity 4.7

Compound: PD218115
